Relations of Homo sapiens ZAR1 in MSigDB transcription factor motif sets, through Pathway Commons

ZAR1 has its expression controlled by TCF3.